Transcription factor: EEA1 (early endosome antigen 1)
Species: Homo sapiens
Database: ChEA3 tissue library, skin
Content: genes co-expressed with the factor in samples of this tissue

Co-expressed genes (300):
LRRC37A7P, GNL2P1, OR6K1P, DDX59, AC013399.3, SEPTIN10P1, HMGB1P46, HMGN2P23, NRBF2P4, SNRPEP7, AC108059.2, AC000041.8, RP3-347M6.2, AC090286.2, RPS15AP38, RPSAP26, COX20P2, MCCC1, GAPDHP66, RP11-377K22.2, BOLA1, HMGB1P12, AOC4P, PTGES3P3, BTBD7,
RPS7P14, RP11-283C24.2, HERC2P7, ECEL1P2, RP11-23J9.6, EFCAB14P1, FRG1KP, SETP3, KRT18P24, KPNA4, TMEM236, SLC22A9, RP11-536P16.2, RP5-1009N12.1, PPP1R3D, SULT1C4, LIPA, RP5-961K14.2, APIP, DNLZ, CTD-2666L21.3, RP11-419L20.2, HMGN2P4, COL20A1, VEPH1,
AC007365.4, MRNIP, COX7B2, RP11-570L14.1, TTLL2, RP3-370M22.8, ZCCHC4, RP3-476K8.4, NBPF9, PTPN2, TRIP11, SYCE1, CLEC1A, RP11-515E23.1, IFI27L2, PMCHL2, AC012493.1, TMEM210, RAD21, COQ7, AC068657.2, CH17-184J24.1, RP11-383G10.3, SRP19, RP13-198D9.4,
SNF8, CHD9, RP3-468K18.5, BCL2L14, LDHBP1, THAP7, RP11-321C24.4, RP11-334A14.2, GINS2, AP001052.1, PCDHB11, OLA1P2, DMBX1, LRRC69, PDP2, STYX, RP11-64B16.2, GUSBP3, SMIM31, SEC13, DDX20, NSRP1P1, SRR, HOGA1, TMPRSS7,
ZNF182, RYR3, RFX1, ZNF160, ZRSR2, TLR3, GFI1B, RP11-730A19.5, RP11-248J23.5, ANKS1B, AGBL1, EPHA10, LRRD1, DBR1, NSRP1, SHH, RP11-99A14.1, RP11-34P1.2, RP11-244E17.1, CATSPERG, MPHOSPH8, PANO1, IL40, RP11-492D6.3, LRRC10,
PPM1K, ATP6AP1L, BOLA2P2, RP11-820K3.3, MED19, RP11-624L12.1, ADAM29, AC073072.1, FAM177A1, TMCO2, CELA2A, SCARF1, SEPTIN14, TCEA1P2, HSP90AB2P, EP400, CABP4, AC243587.1, HMGN2P5, E2F3P2, STKLD1, SH3BP4, DNAJB7, ARID4B, SLC14A2,
SAXO5, RHBG, PPIL4, MOG, ERN2, MRPS22, CRACR2A, BMPR1B, MIXL1, TOPORS, AKAP7, TVP23C, RP11-819M15.2, CFHR1, C10orf143, RABEP1, LRTM1, RP4-701O16.5, INGX, PABIR2, RPL12P2, RP11-613M5.2, RP11-326C3.16, CLEC4M, SNRNP27,
RBFOX3, GNAI3, PCDHGA2, RP11-134E15.2, PRMT8, RPL12P11, AKR1D1, SCYL3, CCDC171, TSLIG2, AC092933.4, MAST1, STRC, CEP295NL, SUPT20H, RP11-334L9.1, GABRG3, CCDC186, CTD-2521M24.4, CD22, FAM9C, SLC28A2, ODCP, RP11-617J18.1, LRRC2,
DTWD2, CIRSR, LRMDA, ABHD18, TMEM213, SLC52A1, SLC30A4, ZC3H8, EFCAB10, PRDM16, RSPH10B2, PDZD7, NUBPL, OLA1P3, SLC30A2, SWSAP1, AC129778.2, TPRXL, CTRC, PALS1, ZNF556, TMEM144, RP11-124L9.1, EMCN, AL354828.2,
PER2, CRX, ZBTB41, NDST3, RP11-288E14.2, ATP1A4, LAX1, KAT7, USP46, PTGR2, LMBRD2, EVI5, CSNK1A1, ZCCHC7, CCDC159, FLJ42102, MBNL2, ZNF345, EFNA5, DCUN1D1, REST, ERLEC1, PPP1R12A, ZNF566, RP11-174N3.4,
BAG4, TMEM156, HEATR6, RP11-551L14.4, C2orf92, NFKBIB, CGAS, LDHC, SENP7, ZNF681, GJD2, TBC1D30, ATP5F1EP2, NFIA, SLC16A7, MOB1B, CRPPA, MAP4K3, Z97634.3, CH17-60O17.11, IGHVII-44-2D, CARMIL1, GOLIM4, AC005786.3, POC1B-GALNT4,
SLC5A5, RAB21, SMC3, CCDC82, ZC3H12D, TBL1XR1, DNAJC22, MAN1C1, MKRN3, TMTC3, HRG, BORCS7, TNFSF13B, MOB4, KCNA7, C5AR2, ARHGEF26, ZNF726, INPP5B, ACSM2B, ANKRD42, KCTD18, UBXN2A, PLIN2, AP4E1
